GO term: positive regulation of meiotic DNA double-strand break formation involved in reciprocal meiotic recombination
Species: Nakaseomyces glabratus CBS 138
Database: Gene Ontology annotations
Description: Any process that activates or increases the frequency, rate or extent of meiotic DNA double-strand break formation involved in reciprocal meiotic recombination.
Identifier: GO:1905263
Synonyms: up regulation of meiotic DNA double-strand break formation involved in reciprocal meiotic recombination; up-regulation of meiotic DNA double-strand break formation involved in reciprocal meiotic recombination; upregulation of meiotic DNA double-strand break formation involved in reciprocal meiotic recombination
Parent terms: is a positive regulation of meiotic DNA double-strand break formation; is a regulation of meiotic DNA double-strand break formation involved in reciprocal meiotic recombination
Regulates: positively regulates meiotic DNA double-strand break formation involved in reciprocal meiotic recombination
Aspect: biological process
Evidence codes: IEA electronic annotation

Genes annotated directly (1):
- CAGL0H07535g: acts upstream of or within, IEA
